Organism: Caenorhabditis elegans
Source: Alliance of Genome Resources curated wild-type expression

Genes expressed here (4):
- ceh-28 (Homeobox protein ceh-28): (Nematoda Life Stage, in situ reporter) PMID:18161854
- egl-18 (Putative transcription factor egl-18): (Nematoda Life Stage, in situ reporter) PMID:11532911
- elt-6 (Transcription factor elt-6): (Nematoda Life Stage, in situ reporter) PMID:11532911
- hlh-2 (Helix-loop-helix protein hlh-2): (Nematoda Life Stage, immunohistochemistry) PMID:9187144

Structure: ABalaappa
embryonic cell
Identifier: WBbt:0006037
Parent terms: is a embryonic cell
